Organism: Homo sapiens
Source: DSigDB
Evidence: approved drug, ChEMBL activity

Targets (24):
- TNK2 (tyrosine kinase non receptor 2): Ki 3162.28 nM
- PDGFRB (platelet derived growth factor receptor beta): Ki 3.98 nM
- ALK (ALK receptor tyrosine kinase): Ki 1584.89 nM
- RET (ret proto-oncogene): Ki 79.43 nM
- CSF1R (colony stimulating factor 1 receptor): Ki 19.95 nM
- MAP4K4 (mitogen-activated protein kinase kinase kinase kinase 4): Ki 316.23 nM
- IGF1R (insulin like growth factor 1 receptor): Ki 1995.26 nM
- ABL1 (ABL proto-oncogene 1, non-receptor tyrosine kinase): Ki 316.23 nM
- TAOK1 (TAO kinase 1): Ki 794.33 nM
- MAPK8 (mitogen-activated protein kinase 8): Ki 501.19 nM
- FYN (FYN proto-oncogene, Src family tyrosine kinase): Ki 1995.26 nM
- PTK2 (protein tyrosine kinase 2): Ki 5011.87 nM
- KDR (kinase insert domain receptor): Ki 3.16 nM
- MAPK9 (mitogen-activated protein kinase 9): Ki 1995.26 nM
- LCK (LCK proto-oncogene, Src family tyrosine kinase): Ki 501.19 nM
- AURKB (aurora kinase B): Ki 1258.93 nM
- PDGFRA (platelet derived growth factor receptor alpha): Ki 630.96 nM
- FGFR1 (fibroblast growth factor receptor 1): Ki 158.49 nM
- LTK (leukocyte receptor tyrosine kinase): Ki 1584.89 nM
- CDK7 (cyclin dependent kinase 7): Ki 3981.07 nM
- FLT1 (fms related receptor tyrosine kinase 1): Ki 15.85 nM
- LIMK1 (LIM domain kinase 1): Ki 1258.93 nM
- MET (MET proto-oncogene, receptor tyrosine kinase): Ki 1584.89 nM
- NEK2 (NIMA related kinase 2): Ki 398.11 nM

Compound: Pazopanib hydrochloride
